Organism: Homo sapiens
Source: ChEA3 tissue library, other lower GI
Content: genes co-expressed with the factor in samples of this tissue

Co-expressed genes (300):
VGLL1, AC104076.2, RPL12P33, RPL3P7, KRT18P3, HYAL4, GAPDHP29, RP1-102E24.6, ABCD1P2, IGKV1D-42, FKBP4P6, KRT18P47, AC138645.2, HNRNPA3P5, AC009302.2, YWHAZP7, CAPZA3, RPL21P39, RP11-2H8.3, ENPP6, RP11-512M8.5, H4C12, EIF4EP2, RP3-378P9.2, RPL29P22,
HES7, PSMC1P2, KRT8P49, POU5F1P5, PTMAP1, RP11-793H13.10, PRR5-ARHGAP8, RP11-159H20.3, PMS2P10, RP5-994D16.12, DRD2, HOXC4, LKAAEAR1, THEM6, KRT8P1, GAPDHP65, CXCL17, RNF17, C1orf53, SPIN2A, STAC, FOLR1, RP11-546M4.1, CAMP, AC009299.5,
FBXO40, RPS19P3, LRRC26, UBE2D4, TMSB4XP2, AL360294.1, RP11-706O15.8, ENDOG, DAPL1, RP11-343B5.1, ANK1, TMEM238, RP11-231P20.2, GMPPB, HMGB1P16, TNK1, THOC3, LGI1, TNNC1, KLHDC7A, MMAB, RP1-140J1.4, RP11-685B14.1, PCDHA5, RNF208,
ZNF296, SERPINA4, RP11-561C5.4, TIMCC, OR7C1, CYP4F8, TEDC1, NFKBIE, RPS3AP41, PDCD2L, AC018892.9, BAIAP2, ZNF579, PRR7, RP11-218F4.2, RP11-729L2.2, PLK1, KRT18, EIF4A1P2, RP11-302B13.5, CKB, INSL3, CFAP119, AC005281.1, RBM38,
LRMDA, HES2, SLC25A10, LCN12, HOXA10-HOXA9, ANKRD66, RP11-144L1.8, WDR25, CST1, OOEP, PYY, OGFOD3, SLC22A9, WWC1, ABCC11, RSPH9, VENTXP4, CLN3, AC013262.1, AJM1, GNAS, RP11-671E7.1, EFNA3, SPDYE3, ZNF787,
UBE2SP2, FOXRED1, SLC2A4RG, IL19, GRIN3B, RP11-486O13.3, RBBP8NL, DEGS2, AGMAT, BCL7A, ANO7L1, RP1-27O5.3, CROCC2, BCAT2, FRG1JP, ATAD3B, WSCD2, ZDHHC11, AC136289.1, DYDC1, HEY2, TM7SF2, S100A10, CAPN6, CIMIP2C,
KIAA2013, TBP, SLC7A4, KRT8P42, RAB25, ARSF, VPS4A, KAZALD1, RNASEH1P1, ANKRD7, SNX24, MZB1, COX6B2, PIR, LPAR3, TUBB4B, MPC2, ZNF414, RP11-152F13.13, ODAD4, EFHB, HDHD3, CDK16, CRACR2B, ANKRD35,
DRC7, GP2, BSPRY, MED29, PPP1R26, THAP4, ALG12, BEX5, KIF17, DHRSX, EVA1A, ZNF622, SCGB1D2, TIPE1, INHA, WFDC2, SDF2L1, RPS4XP6, PWWP2B, MPND, GBA1LP, NICOL1, RP11-190A12.7, POLL, RP11-362F19.2,
TRIM60, RP13-766D20.1, FANCC, UBAC2, NSDHL, RP1-154J13.3, RPL21P122, RP11-248E9.7, UXS1, SPINT2, RABL6, FXYD4, CSRP2, LLGL2, CTH, DNAI1, SLC25A21, RP4-583P15.15, ZNF528, NR2F6, CDH18, SLC25A11, RPL23AP57, DOLPP1, CHGB,
AC016712.1, EEF1DP2, HMGN3, SULT2B1, KRT8, FNDC10, BNIP3P37, DPPA2P4, IDH2, CABP7, CNFN, RPL23AP61, CHTF18, ERN2, P4HTM, PDLIM1P4, CCDC62, RP11-74C1.2, CST2, ECHS1, RP11-76H14.5, OCIAD2, NFS1, SGSM3, TK1,
LRRC37A5P, STXBP2, FER1L4, PINX1, AC245100.1, WNT3, SLC25A48, RP11-110J1.2, EPHB3, C19orf44, MPHOSPH6, RP5-1132H15.3, ZFYVE19, TCEA3, RP11-144G6.13, AC145141.1, RPL23AP65, MAP2K3, NDUFC2, RAD9A, ACP6, PRKAR1B, STBD1, METTL13, CFAP100,
DLX5, TEKT2, AL358852.1, HES6, PDE9A, BLOC1S1, ECH1, RAP1GAP, PSMC4, DYNC1I1, GYS1, PLEKHD1, PIH1D1, CFAP58, RAB20, DAND5, IGSF8, GLYATL3, ATP2B2, SPHAR, DNAJC1, AKAP14, RP11-555H23.1, CTD-2132N18.3, RNF8

Transcription factor: ZBTB7C (zinc finger and BTB domain containing 7C)
